# PMC10313451-NIHMS1821833-supplement-Supplementary Material.pdf-55-Common Down

Organism: Homo sapiens
Source: Enrichr library Rummagene signatures
Set type: gene sets mined from supplementary tables of open-access papers
Resource: https://rummagene.com/

Labelled down (40):
PDE8B, GINS2, ELFN2, EXO1, ZNF488, CLSPN, TYMS, TNFSF10, DSCC1, RIMS2, POLE2, MYBL2, RIBC2, WDR76, RRM2, LIG1, CHAF1B, SPC24, ESCO2, SORCS2, IL11, ACOX2, RAB37, DNA2, CCNE2,
ANK1, UHRF1, E2F8, CDCA7, NEURL1B, RAD54L, CDK1, APLN, TCF19, TP73, BRIP1, HELLS, MCM10, E2F2, TNFRSF11B

Study: PMC10313451
